Set: PCDHA6
Species: Homo sapiens
Database: Harmonizome dataset Pathway Commons Protein-Protein Interactions
Description: protocadherin alpha 6. This gene is a member of the protocadherin alpha gene cluster, one of three related gene clusters tandemly linked on chromosome five that demonstrate an unusual genomic organization similar to that of B-cell and T-cell receptor gene clusters. The alpha gene cluster is composed of 15 cadherin superfamily genes related to the mouse CNR genes and consists of 13 highly similar and 2 more distantly related coding sequences. The tandem array of 15 N-terminal exons, or variable exons, are followed by downstream C-terminal exons, or constant exons, which are shared by all genes in the cluster. The large, uninterrupted N-terminal exons each encode six cadherin ectodomains while the C-terminal exons encode the cytoplasmic domain. These neural cadherin-like cell adhesion proteins are integral plasma membrane proteins that most likely play a critical role in the establishment and function of specific cell-cell connections in the brain. Alternative splicing has been observed and additional variants have been suggested but their full-length nature has yet to be determined. [provided by RefSeq, Jul 2008] (NCBI Entrez Gene Database, 56142)
Link: http://www.ncbi.nlm.nih.gov/gene/56142
Set type: interacting protein
Association: protein-protein associations from low-throughput or high-throughput protein-protein interaction data
Measurement: association by data aggregation

Genes (22):
- CRK (CRK proto-oncogene, adaptor protein)
- SRC (SRC proto-oncogene, non-receptor tyrosine kinase)
- BRK1 (BRICK1 subunit of SCAR/WAVE actin nucleating complex)
- EGFR (epidermal growth factor receptor)
- CSNK2A2 (casein kinase 2 alpha 2)
- CTNND1 (catenin delta 1)
- FYN (FYN proto-oncogene, Src family tyrosine kinase)
- WASF1 (WASP family member 1)
- ERBB4 (erb-b2 receptor tyrosine kinase 4)
- ERBB3 (erb-b2 receptor tyrosine kinase 3)
- NCKAP1 (NCK associated protein 1)
- PTPN1 (protein tyrosine phosphatase non-receptor type 1)
- UBC (ubiquitin C)
- FER (FER tyrosine kinase)
- CSNK2B (casein kinase 2 beta)
- CUL3 (cullin 3)
- ABI2 (abl interactor 2)
- CSNK2A1 (casein kinase 2 alpha 1)
- CYFIP1 (cytoplasmic FMR1 interacting protein 1)
- CTNND2 (catenin delta 2)
- ERBB2 (erb-b2 receptor tyrosine kinase 2)
- RELN (reelin)
